lipoate synthase activity
Canis lupus familiaris, Gene Ontology annotations

Catalysis of the reaction: [[Fe-S] cluster scaffold protein carrying a second [4Fe-4S]2+ cluster] + N(6)-octanoyl-L-lysyl-[protein] + 2 oxidized [2Fe-2S]-[ferredoxin] + 2 S-adenosyl-L-methionine + 4 H+ = [[Fe-S] cluster scaffold protein] + N(6)-[(R)-dihydrolipoyl]-L-lysyl-[protein] + 4 Fe3+ + 2 hydrogen sulfide + 2 5'-deoxyadenosine + 2 L-methionine + 2 reduced [2Fe-2S]-[ferredoxin].

Identifier: GO:0016992
Synonyms: lipoic acid synthase
Parent terms: is a sulfurtransferase activity
Aspect: molecular function
Evidence codes: IBA biological aspect of ancestor; IEA electronic annotation

Genes annotated directly (1):
- LIAS (lipoic acid synthetase): enables, IEA; IBA
